Set: SRPK3
Species: Homo sapiens
Database: Harmonizome dataset Pathway Commons Protein-Protein Interactions
Description: SRSF protein kinase 3. This gene encodes a protein kinase similar to a protein kinase which is specific for the SR (serine/arginine-rich domain) family of splicing factors. A highly similar protein has been shown to play a role in muscle development in mice. Multiple transcript variants encoding different isoforms have been found for this gene. [provided by RefSeq, Dec 2009] (NCBI Entrez Gene Database, 26576)
Link: http://www.ncbi.nlm.nih.gov/gene/26576
Set type: interacting protein
Association: protein-protein associations from low-throughput or high-throughput protein-protein interaction data
Measurement: association by data aggregation

Genes (112):
ACIN1, BCLAF1, BRIX1, C1orf35, C1QBP, CAND1, CCDC137, CCDC86, CHTOP, CSNK2A1, DDX17, DDX21, DDX39B, DDX3X, DDX54, DGCR8, DHX15, DHX9, DROSHA, EBNA1BP2, EFTUD2, EIF4A3, ELAVL1, EXOSC1, EXOSC5,
FTSJ3, GAR1, GNL3, HNRNPA1, HNRNPA2B1, HNRNPA3, HNRNPC, HNRNPD, HNRNPH1, HNRNPK, HNRNPM, HNRNPR, HNRNPU, HSP90AA1, HSP90AB1, ILF2, KRR1, LLPH, LUC7L, LUC7L2, MAGOH, MAPK12, MYBBP1A, NOC3L, NOP10,
NOP2, NOP56, NPM1, NUCLEOLIN, PABPC1, PABPC4, PARP1, PCBP1, PDCD11, PHF5A, PNN, PPIG, PRKRA, PRP4K, RACK1, RBM10, RBM34, RBM39, RBM8A, RBMX, RRP15, RRP1B, RSL1D1, SAFB, SF3A3,
SF3B3, SF3B4, SF3B5, SFPQ, SNRNP70, SNRPA, SNRPB, SNRPC, SNRPD1, SNRPD3, SNU13, SON, SREK1, SRPK1, SRRM1, SRRM2, SRSF1, SRSF10, SRSF2, SRSF3, SRSF4, SRSF5, SRSF6, SRSF7, SRSF8,
SRSF9, SSRP1, STAU1, SUPT16H, THRAP3, TRA2B, U2AF1, UBC, YBX1, YBX3, YTHDC1, ZRANB2
